Organism: Homo sapiens
Source: Enrichr library Rummagene transcription factors
Set type: gene sets mined from supplementary tables of open-access papers
Resource: https://rummagene.com/

Genes (1193):
ABCA5, ABCC5, ABHD6, ABL1, ABL2, ABR, ACAA2, ACAN, ACAP3, ACO2, ACOX1, ACSL1, ACTR3, ADA, ADAM23, ADAMTS2, ADAR, ADARB1, ADCY2, ADD1, ADIPOR2, ADNP2, ADRA2A, ADRM1, AEBP1,
AFDN, AFF3, AGFG1, AGPAT2, AGPAT3, AGPAT5, AIFM3, AKAP1, AKAP13, ALDH1A2, ALG5, ANKRD12, ANKRD13D, ANKRD16, ANKRD27, ANKRD44, ANKRD52, ANKS1A, ANXA6, AOPEP, AP1S2, AP3D1, AP3M2, APP, ARFGAP1,
ARHGAP21, ARHGAP4, ARHGAP5, ARID1A, ARID1B, ARID3A, ARL10, ARL8A, ARMCX3, ARMCX4, ARMH4, ARNT, ARRB1, ARVCF, ASAH1, ASCC1, ASPNAT, ATF7, ATMIN, ATP10A, ATP11A, ATP1A1, ATP1B3, ATP2A2, ATP5F1E,
ATP5F1EP2, ATP5MK, ATP5PF, ATP6AP1, ATP6V0A1, ATP6V1G1, ATP8B2, ATXN1L, AUTS2, AXIN1, BACH2, BAHD1, BAIAP2, BAMBI, BANP, BASP1, BAZ2B, BCAN, BCL11A, BCL2, BCOR, BDH2, BEX4, BFAR, BHLHE41,
BICRA, BIK, BLTP2, BLVRB, BMP2K, BMPR1B, BMPR2, BNC2, BNIP3L, BPTF, BRD1, BRD2, BRD9, BRF1, BRI3, BRI3BP, BRWD1, BTBD9, BTG3, BZW2, CABIN1, CABLES1, CABLES2, CACNA1A, CACNA1H,
CADPS, CALM1, CALM3, CALR, CAMK1D, CAMKK1, CAP2, CAPRIN2, CARMIL1, CASK, CBFB, CBLB, CBX2, CCDC120, CCDC6, CCDC88A, CCND1, CCND3, CCNI, CCNT2, CD276, CD2AP, CD63, CD81, CD83,
CDC42BPB, CDH3, CDK16, CDK17, CDK2, CDK2AP2, CDK5R1, CDK8, CDKL2, CDKN1B, CDKN1C, CDYL, CEBPD, CELF2, CELSR2, CENPT, CEP68, CERK, CFAP410, CHCHD10, CHD1, CHD7, CHDH, CHM, CHN2,
CHPT1, CHST3, CHST9, CIC, CITED1, CLASP1, CLIP1, CLPTM1L, CMTM4, CNOT6, CNP, COPS4, CORO1C, CPEB1, CPEB2, CPEB4, CPM, CPVL, CREBBP, CROCC, CRTAC1, CRTC3, CSGALNACT2, CSNK1G2, CTBP2,
CTCF, CTNNA1, CTNNB1, CTSB, CTSD, CTSF, CTSZ, CTTN, CTTNBP2, CXXC5, CYB5R3, CYGB, CYP7B1, DAAM2, DAB2, DAB2IP, DAG1, DAZAP1, DCAF4, DCAF4L1, DCAF4L2, DCAF5, DCLK1, DCXR, DDI2,
DDT, DDTL, DDX17, DDX51, DENND10, DENND10P1, DENND4B, DEXI, DGAT1, DGCR2, DGCR6, DGCR6L, DGCR8, DGKE, DHRS11, DICER1, DIDO1, DIP2A, DIP2B, DIP2C, DIPK1A, DLGAP4, DLX6, DMD, DMXL2,
DNAI3, DNAJB14, DNAJC3, DNMT3A, DOCK7, DOK3, DPYSL5, DRAM2, DSTYK, DUSP16, DUSP18, DUSP2, DUSP4, DVL3, DYNC1H1, DYNC1LI2, DYNLL2, DYRK1A, DYRK2, E2F3, EBAG9, EDEM3, EEA1, EEF1D, EEIG1,
EFHD1, EFNB1, EGR1, EHMT2, EIF2AK1, EIF4EBP2, EIF4ENIF1, EIF4G2, EIF5A2, ELMO2, ELMO3, ELMOD2, ELOB, ELOVL5, ELP3, EML4, EN2, ENTPD6, ENTREP1, EPB41, EPB41L2, EPB41L3, EPB41L5, EPHA4, EPS15,
ERG28, ERI3, ERICH1, ESCO1, ESS2, ETS1, ETV5, EVI5, EXD2, EXTL3, FAAP100, FAAP20, FAM124A, FAM13B, FAM161A, FAM168B, FAM193B, FAM20A, FAM53B, FAM76A, FARP1, FARP2, FBH1, FBLN1, FBRSL1,
FBXO11, FBXO33, FBXO44, FBXW4, FDFT1, FDXR, FEM1B, FGD1, FGF9, FGFR1, FHIP2A, FHIP2B, FKBP14, FKBP5, FLII, FMN1, FMR1, FNBP1, FNBP1L, FNIP2, FOS, FOXF2, FOXJ2, FOXJ3, FOXO1,
FOXO3, FOXRED2, FTH1, FUNDC2, FYN, FZD3, G3BP2, GAB1, GAB2, GAB4, GALM, GAN, GATAD2A, GCNT2, GDPD5, GFOD1, GFPT1, GGA1, GGA2, GGH, GGNBP2, GINS1, GIPC1, GLUL, GLYR1,
GMEB1, GNA13, GNAI1, GNAL, GNAS, GNB4, GNG5, GNG5B, GNPTAB, GORASP1, GPAM, GPI, GPR161, GPR180, GPR19, GPRIN3, GPX4, GRB2, GREB1, GRINA, GRK2, GRK3, GRN, GSTM2, GTF2E2,
GXYLT1, GYG1, GZF1, HABP4, HACD1, HAUS3, HDAC10, HDAC4, HDAC6, HDLBP, HECTD1, HELZ, HES6, HEXIM1, HEY1, HEY2, HIC2, HIP1R, HK2, HLX, HMG20A, HMGN1, HMGXB4, HMOX1, HNRNPAB,
HOOK3, HOXC9, HP1BP3, HS6ST1, HSPA2, HTRA3, HYCC1, HYCC2, HYOU1, ICE1, ID2, ID3, ID4, IDH1, IDH2, IFFO2, IGSF3, IL17D, IL6R, ILRUN, INPP4A, INPP4B, INPPL1, IQGAP2, IRF4,
IRX6, ISM1, ITPK1, ITPKB, ITSN1, IVNS1ABP, JARID2, JAZF1, JOSD1, KANK1, KCNAB2, KCNIP2, KCNN2, KCNS3, KCTD15, KCTD20, KDM1B, KDM2A, KDM3A, KDM4B, KIAA2013, KIDINS220, KIF13A, KIF1A, KIF26B,
KIF3B, KIFC3, KIT, KLF13, KLF16, KLF3, KLF6, KLHDC3, KLHL15, KLHL22, KLHL24, KLHL29, KMT5B, KRAS, KREMEN1, L3MBTL4, LARGE1, LARP4, LATS2, LCOR, LDB1, LDLRAD3, LDLRAP1, LEF1, LEMD3,
LEPROTL1, LGI3, LHFPL2, LHX6, LHX8, LIG3, LIMD1, LIMD2, LINGO1, LIPA, LITAF, LMF1, LMO4, LNX2, LONP2, LONRF1, LPGAT1, LPIN1, LPP, LRCH1, LRFN4, LRP3, LRRC14, LRRC37A, LRRC37A2,
LRRC37A3, LRRC37B, LRRC4, LRRC45, LSM14B, LUZP1, LYRM2, LYST, MACO1, MAF, MAFF, MAFG, MAL, MAMLD1, MANBA, MAP1LC3B, MAP1LC3B2, MAP2K2, MAP2K5, MAP3K1, MAP4K3, MAP7D1, MAP7D2, MAPK1, MAPK3,
MAPK4, MAPK6, MAPT, MARCKS, MARCKSL1, MARVELD1, MAST1, MBD5, MBLAC2, MBNL3, MBP, MCF2L, MCOLN1, MCOLN2, MCOLN3, MDGA2, MDM2, MEAF6, MECP2, MED13, MED14, MED4, MEF2C, MEF2D, MEGF9,
MEMO1, METTL9, MEX3C, MEX3D, MFHAS1, MFN1, MFSD11, MGA, MGAT1, MGAT2, MGAT4A, MGRN1, MIB1, MICAL1, MICOS10-NBL1, MID1, MID2, MIDN, MINDY2, MITF, MLH3, MLXIP, MMAA, MMP15, MNT,
MOB2, MORC2, MORF4L1, MOSPD1, MPPE1, MPPED2, MPZL1, MRAS, MRNIP, MRPS15, MRPS18A, MSI2, MT1X, MT2A, MTDH, MTF1, MTHFD2L, MTMR4, MTRFR, MTUS1, MXD4, MXI1, MYCBP2, MYH9, MYLIP,
MYO10, MYO5A, MYO9A, NAA25, NAGLU, NANS, NAP1L4, NARF, NAV2, NBL1, NCAM1, NCK2, NCKAP1, NCOA4, NECTIN1, NEK3, NFATC3, NFKBIE, NHSL3, NINL, NLGN1, NLN, NOL3, NOL4L, NOPCHAP1,
NPC2, NPEPL1, NPHP4, NPTN, NR0B1, NR4A1, NR4A3, NRBF2, NRN1, NRP2, NSD3, NSF, NT5DC2, NTAN1, NUDT14, NUDT3, NUDT4, NUFIP2, NUP153, OAT, OAZ1, OAZ2, OCA2, OGFR, OLFM1,
ONECUT2, OPN3, OS9, OSBPL1A, OSBPL2, OSBPL5, OSBPL8, OSBPL9, OSGIN1, OTUD1, OTUD3, OTUD7B, OTX1, P4HB, PACS2, PACSIN2, PAG1, PALB2, PANX1, PARD6G, PARG, PARN, PARP6, PATL1, PATZ1,
PAX3, PBX2, PC, PCDH7, PCDHB4, PCGF5, PCIF1, PCMTD2, PCSK2, PDE10A, PDE3B, PDE4B, PDE4DIP, PDE6D, PDIA5, PDLIM3, PDS5A, PDZRN3, PEDS1, PEDS1-UBE2V1, PELI2, PEPD, PER3, PFKFB2, PGAP6,
PGM2L1, PHACTR4, PHF20, PHYH, PI4KA, PIGF, PIK3CD, PIK3R1, PIP4K2A, PIP4K2B, PIP4P2, PIP5K1C, PITPNM1, PITX2, PKNOX2, PLA2G15, PLEKHA1, PLEKHA5, PLEKHA8, PLEKHA8P1, PLEKHF2, PLEKHG1, PLEKHH1, PLEKHM2, PLK3,
PLS3, PLXNA1, PLXNA2, PLXNC1, PMEPA1, PNKD, PNPLA3, POGK, POLB, POLR3A, POPDC1, POR, POU3F1, POU4F1, PPA1, PPARD, PPARGC1B, PPDPF, PPFIA1, PPIL2, PPM1A, PPM1L, PPP1CA, PPP1CB, PPP1R2,
PPP1R2B, PPP1R2P1, PPP1R3B, PPP1R3E, PPP1R7, PPP3R1, PPP4R3A, PPP6R3, PRDM2, PRDX1, PREB, PRKAR1A, PRKCE, PRKD3, PRKRA, PRP4K, PRPF40A, PRPF6, PRR5, PRR5L, PRRX2, PRTG, PSAP, PSD3, PSKH1,
PSMA7, PTEN, PTMA, PTP4A1, PTP4A2, PTPN21, PTPRM, PTPRU, PWWP2B, QDPR, QPRT, RAB11FIP1, RAB11FIP3, RAB11FIP4, RAB15, RAB27A, RAB2A, RAB31, RAB32, RAB35, RAB3A, RAB40A, RAB40AL, RAB40B, RAB5B,
RAB9A, RAB9B, RABGAP1L, RALYL, RAP1GAP, RAP2B, RASAL2, RASGEF1A, RASGRF1, RASSF3, RASSF8, RBBP6, RBM11, RBM14, RBM14-RBM4, RBM38, RBM4B, RBMS1, RBPMS, RBPMS2, RBX1, RDH13, RDX, REPS2, RERE,
RETREG1, RETREG2, REV3L, RGS10, RGS2, RHOB, RHOBTB1, RHOQ, RHOT1, RICTOR, RIMKLB, RIMS3, RLF, RND2, RNF11, RNF111, RNF115, RNF130, RNF144B, RNF146, RNF170, RNF19A, RNF2, RNFT1, ROCK1,
RORA, RORB, RP9, RPP40, RPS6KA2, RPS6KA5, RPS6KB2, RRAGC, RRAGD, RRBP1, RREB1, RRP1B, RSU1, RTN4R, RTTN, RUFY3, RUNX3, SAMD4B, SAMD5, SARAF, SBF1, SCARF2, SCD, SCPEP1, SCRIB,
SCUBE3, SDC3, SEC16A, SEC63, SEMA5A, SEMA6A, SEMA6D, SERINC5, SESN3, SETBP1, SGK1, SH3BP4, SH3GLB1, SH3PXD2B, SH3YL1, SHB, SHCBP1, SHOC2, SIAH1, SIK3, SIM2, SIN3B, SIRAL2, SIRPA, SIRT5,
SKIL, SLC11A2, SLC12A4, SLC12A5, SLC12A7, SLC16A6, SLC17A5, SLC1A4, SLC22A23, SLC23A2, SLC25A16, SLC25A23, SLC25A25, SLC26A11, SLC29A1, SLC30A1, SLC35B3, SLC35F5, SLC39A10, SLC39A6, SLC3A2, SLC5A6, SLC6A8, SLC7A2, SLC7A6,
SLK, SLX4, SMAD4, SMAD9, SMARCB1, SMARCD1, SMCHD1, SMPD1, SNCA, SNN, SNRK, SNX18, SNX3, SNX30, SOCS6, SOD1, SOD2, SORBS1, SORT1, SOS1, SOS2, SOX13, SOX4, SOX8, SPACDR,
SPAG9, SPART, SPECC1, SPEN, SPG21, SPIRE1, SPNS1, SPPL3, SPSB1, SPTAN1, SPTBN1, SPTBN2, SQSTM1, SRRM1, SRSF2, SRSF4, SS18L1, SSPN, SSR1, ST3GAL4, ST3GAL5, ST3GAL6, ST6GALNAC1, ST6GALNAC3, ST7,
STAG2, STARD7, STIM1, STRADB, STX11, STX12, STX3, STXBP1, STXBP6, SVBP, SYNE2, SYNGR1, SYNM, SYP, SYTL2, TAB3, TACC1, TAF11, TAF3, TAOK3, TBC1D14, TBC1D16, TBC1D24, TBX2, TCF3,
TCF7, TCF7L1, TDRD7, TEAD1, TET1, TEX2, TFAP2A, TFCP2L1, TFEB, TFRC, TGFBRAP1, THAP11, THAP7, THBS2, THRA, THSD7A, TIMP2, TLE1, TLE3, TLE6, TM7SF3, TMCC2, TMED2, TMEM129, TMEM131L,
TMEM150A, TMEM219, TMEM229B, TMEM250, TMEM268, TMEM50B, TMEM51, TMEM63B, TMEM98, TMOD2, TNFAIP3, TNPO1, TNRC6B, TOB1, TOP2B, TP53I11, TP53INP1, TPCN2, TPD52, TPI1, TPM3, TPPP, TPRG1L, TPST2, TRAF5,
TRAPPC10, TRAPPC2L, TRAPPC8, TRIB1, TRIB2, TRIM26, TRIM3, TRIM63, TRIO, TRIT1, TSHZ1, TSPAN12, TSPAN14, TSPAN7, TSPO, TTC3, TTL, TTLL1, TTYH2, TTYH3, TUBA1A, TUBB2A, TUG1, TULP3, TXNDC16,
TYRO3, UAP1L1, UBE2B, UBE2D1, UBE2D2, UBE2J1, UBE2O, UBE2QL1, UBE4B, UBL3, UBXN11, UCHL1, UCK1, UGDH, UNC13B, UNC50, UNC5B, USF2, USP14, USP27X, USP32, USP36, USP44, USP48, USP6,
USP9X, VAMP2, VANGL2, VAT1, VAV3, VDAC1, VEGFB, VLDLR, VPS26C, VWA1, WDFY3, WDR26, WFS1, WHRN, WIPI1, WNK2, WNT4, WRN, WSB2, XBP1, XPOT, YBX1, YTHDF1, YTHDF2, YWHAZ,
ZBED4, ZBTB1, ZBTB10, ZBTB34, ZBTB4, ZC3H12C, ZC3H7B, ZC3HAV1, ZCCHC14, ZCCHC2, ZCWPW1, ZDHHC16, ZDHHC18, ZEB2, ZFAND3, ZFAND5, ZFHX3, ZFP1, ZFP36L2, ZFTRAF1, ZFYVE9, ZMAT3, ZMYM4, ZNF24, ZNF280B,
ZNF281, ZNF326, ZNF358, ZNF362, ZNF397, ZNF503, ZNF512B, ZNF532, ZNF629, ZNF641, ZNF644, ZNF664, ZNF703, ZNF704, ZNF706, ZNF827, ZNRF2, ZNRF3

Gene set: PMC9314667-Table 1.xlsx-Regulons-TFAP2A TFAP2A
Study: PMC9314667
